Cell type: NA, Spleen
Species: Mus musculus
Database: singleCellBase
Subtypes: T3-5; T6-7; N2-6; N7-8
Papers: Single-Cell Profiling Defines Transcriptomic Signatures Specific to Tumor-Reactive versus Virus-Responsive CD4+ T Cells
Tissue: Spleen

Markers, PMID 31801070 (4):
- Cxcr3 (C-X-C motif chemokine receptor 3)
- Ifng (interferon gamma)
- Il7r (interleukin 7 receptor)
- Tbx21 (T-box 21)

Markers, PMID 31801070 (2):
- Foxp3 (forkhead box P3)
- Il2ra (interleukin 2 receptor, alpha chain)

Markers, PMID 31801070 (2):
- Tcf7 (transcription factor 7, T cell specific)
- Ccr7 (C-C motif chemokine receptor 7)

Markers, PMID 31801070 (3):
Bcl6 Cxcr5 Tcf7
